# ZNF100 (zinc finger protein 100)

Organism: Homo sapiens
Source: ChEA3 tissue library, other lower GI
Content: genes co-expressed with the factor in samples of this tissue

Co-expressed genes (300):
ZNF680, NAA15, ODF2L, ZNF626, MRE11, TRIM13, SCAF11, U2SURP, RP11-313J2.1, ZNF493, HOOK3, SREK1, ARID4B, ZFP14, RP11-255H23.2, THOC2, ZNF37BP, CEP290, OTUD6B, FZD3, ZNF431, GPR137C, ZNF93, DPY19L1P1, ZFP30,
GTPBP10, EIF4E, PHIP, ZFYVE16, FBXO22, CARF, MIS18BP1, SENP7, FRA10AC1, MRPL42, CLHC1, KRR1, SLX4IP, ZNF559, GPALPP1, SMC5, ATRX, DHX36, ZNF714, ZNF708, CEP57L1, CEP83, ZNF737, AEBP2, CEP135,
SUV39H2, PPM1K, ASB4, TYW5, ZNF43, NAA16, TRNT1, ARID4A, GLMN, ANGEL2, TRDMT1, PHF6, BDP1, ZNF397, RP11-64D22.1, FRRS1, CEP85L, ICA1L, REST, SMC6, RUFY2, NEMF, DNM1L, ZNF595, ZKSCAN1,
GEN1, KRABD5, ZNF107, PRKAA2, PTPN4, AC007000.10, TAS2R19, AC026348.1, ZNF37A, ICE2, ATXN3, DGKH, BMPR1B, ALG10B, ZNF292, CCDC138, ZNF268, CTDSPL2, ORC2, G2E3, ST8SIA5, CHORDC1, ZNF136, MPHOSPH9, AACSP1,
KATNBL1, RP11-47I22.4, PIBF1, KIAA0586, PRPF40A, N4BP2L2, BCLAF1, MTF2, RFX3, PUS7L, ZNF253, BNIP3P26, RNF180, ZNF254, TAF1B, CCDC66, SPEF2, CEP43, DNTTIP2, ATAD5, ZNF682, ESCO1, ZNF85, EFCAB7, TEX35,
SCAI, MDM4, GGNBP1, FAM111B, TAS2R20, ZNF678, NDUFAF6, RDX, ZNF529, SP4, RUFY3, LECT2, ZNF347, CACNB4, ZNF660, THOC1, ZNF709, AL596220.1, ZNF441, ZNF197, DGKE, MTBP, AGO3, PACRGL, ZMYM1,
TRA2B, TOGARAM1, GPATCH2, E2F5, ZNF721, S100PBP, ZNF141, ARL6, TMEM67, TMC2, IFT81, SPICE1, KCNV1, NKTR, IFT80, MTX3, ZNF615, XIAP, KRR1P1, PMS1, SLFN12, STK3, RBAK, SPDYA, BNIP3P39,
ALG11, CCP110, WHAMMP2, ZNF736, CRLF3, CNOT7, TRMT9B, POLE2, ZPBP2, NSD3, PDE6C, GCSAML, TAS2R14, PTBP2, APLF, PRIMPOL, SEPTIN14, CFAP69, UGGT2, RP11-995C19.2, RP11-632K20.7, FAM151B, BNIP3P40, PNISR, TCERG1,
ZNF681, PABPC4L, TRIM33, ZNF439, CBR4, PIAS2, GTF2H2, INTS2, SPATA31G1, UTP15, ZNF616, SPATA6, BNIP3P17, EFCAB13, GCFC2, MAN1A2, ZNF117, NAA25, CEP78, AL354822.1, ZNF799, NRG4, RP1-290F12.3, CDH12P2, CTD-2245F17.3,
OXR1, CHML, RSF1, TIMM9P2, REPS2, LRRC58, RP11-678L1.1, CCNT2, USP37, ACVR2B, KLHL7, FAM185BP, CWC22, RP11-210N13.1, DBT, OR11A1, ZNF44, FGF9, VNN3P, ZMYM6, ZBED8, RBM41, MIER1, RP11-366M4.11, FUT9,
FSD1L, ANKRD26, ZNF780B, ZFP37, BBIP1, SFPQ, MLH3, INSL4, RP11-526D8.11, RP11-586E1.1, ZNF606, CEP162, ZNF667, MTREX, DYNC2LI1, MMS22L, PCNX4, APPL1, ZNF257, SHPRH, SENP6, ZNF429, USP1, PCM1, RBM39,
THAP6, EXOC1, SANBR, XRCC2, BAZ1A, TLCD5, HMGB1, ZWILCH, KTN1, LINS1, ZNF92, IFT74, FAM169A, ZNF225, AC008914.1, OMA1, PHC3, EEF1AKMT2, B3GAT1, APPBP2, KIAA1958, TMTC3, FANCM, SLC22A16, CCNT1
